# Kdm4d (lysine (K)-specific demethylase 4D)

Organism: Mus musculus
Source: ChIP-Atlas target genes
Method: ChIP-seq peaks within 1 kb of the transcription start site, averaged over public experiments; at most 1,000 genes are listed

Genes ranked by mean peak score (4):
Oasl1, Vmn2r4, Asmt, Crebzf
